ASAP2 (Homo sapiens): relations recorded in curated interaction databases

ASAP2 interacts with ADD3 (BioGRID) [PMID 35831314]; AGRN (BioGRID) [PMID 29872149]; APC (BioGRID) [PMID 18786926]; ARF1 (HPRD) [PMID 10749932]; ARF5 (HPRD) [PMID 10749932]; ARF6 (HPRD) [PMID 10749932]; ARHGAP12 (IntAct/BioGRID) [PMID 32203420, 33961781]; ASAP3 (IntAct/BioGRID) [PMID 28514442, 33961781]; BIN1 (HPRD) [PMID 15483625]; CBLB (IntAct) [PMID 17255943]; CLUAP1 (IntAct/BioGRID) [PMID 27173435]; CRK (IntAct) [PMID 17474147]; DHX40 (BioGRID) [PMID 35831314]; ELAVL1 (BioGRID) [PMID 19322201]; FYN (IntAct) [PMID 17474147]; GRB2 (IntAct/BioGRID) [PMID 17474147, 20936779, 21706016, 28514442, 33961781]; H1-1 (IntAct/BioGRID) [PMID 30021884]; H1-5 (IntAct/BioGRID) [PMID 30021884]; HEXIM1 (BioGRID) [PMID 29845934]; HNRNPL (BioGRID) [PMID 28611215]; ITSN1 (BIND/IntAct/BioGRID) [PMID 15719014, 18654987]; KATNIP (IntAct) [PMID 26714646]; KNDC1 (BioGRID) [PMID 33961781]; MAP1LC3A (BioGRID) [PMID 22963397]; MAPT (IntAct) [PMID 26402096].
ASAP2 interacts with NCK1 (IntAct/BioGRID) [PMID 17474147, 33961781]; NCK2 (IntAct/BioGRID) [PMID 26186194, 28514442, 33961781]; NHSL3 (BioGRID) [PMID 33961781]; NTRK1 (BioGRID) [PMID 25921289]; PACSIN3 (BIND/HPRD) [PMID 15719014]; PARP1 (BioGRID) [PMID 35013556]; PDAP1 (BioGRID) [PMID 35831314]; PEAK3 (BioGRID) [PMID 35192416]; PIK3R1 (IntAct) [PMID 17474147]; PLCG1 (IntAct) [PMID 17474147]; PTK2B (BioGRID/HPRD) [PMID 10022920]; PXN (BioGRID/HPRD) [PMID 10749932]; RAB11FIP3 (BioGRID) [PMID 18685082]; RAN (HPRD) [PMID 10022920]; REPS2 (HPRD) [PMID 12149250]; RNF113A (BioGRID) [PMID 35819319]; SEC24A (BioGRID) [PMID 35831314]; SH3KBP1 (BIND/IntAct/BioGRID/HPRD) [PMID 15719014, 17255943, 25416956, 28514442, 31980649, 33961781]; SPDL1 (BioGRID) [PMID 30258100]; SRC (IntAct/BioGRID) [PMID 10022920, 17474147]; SRM (BioGRID) [PMID 35831314]; TBRG4 (IntAct/BioGRID) [PMID 17353931]; THSD7A (IntAct/BioGRID) [PMID 12421765]; TRIM67 (BioGRID) [PMID 36215168]; UBC (IntAct) [PMID 17255943].
ASAP2 interacts with VILL (IntAct) [PMID 25416956]; VIRMA (BioGRID) [PMID 29507755]; YES1 (IntAct) [PMID 35044719].